Disease: Fistulising Crohn's disease
Species: Homo sapiens
Database: DisGeNET, all sources
UMLS: C3888864
Class: Disease or Syndrome

Score below 0.1, mostly text-mined (7):
TNF, CRP, CASP9, FCGR3A, HLA-DRB1, NOD2, IL23R
